Methylobacterium nodulans ORS 2060: curated Gene Ontology annotations
Source: UniProt-GOA
Evidence codes: ISS sequence or structural similarity

glycerol metabolic process (biological process, GO:0006071)
- glpK (Glycerol kinase): involved in, ISS

glycerol kinase activity (molecular function, GO:0004370)
- glpK: enables, ISS
